Organism: Mus musculus
Source: Enrichr library MGI Mammalian Phenotype 2017
Set type: genes associated with a phenotype

Genes (54):
Adgra2 Ap4e1 Asns Aspa Aspm Atp1b2 B4galt2 Bbs1 Bbs2 Bbs4 Bbs7 Bicd2 C11ORF63 Cables1 Cacna1c Cd247 Cdon Chl1 Clcn3 Csf1r Dnaaf2 Dnah5 Dscam Eif4h Fes
Fgfr2 Fzd3 Hsd17b2 Hsf2 Htt Lbr Lztfl1 Map1b Mkks Nfix Npas3 Nrdc Pdcd6ip Pde11a Phgdh Prickle1 Ptpn9 Rnd3 Sdccag8 Slc25a12 Sox2 Tsku Usp18 Vac14 Vangl2
Wasf1 Wdfy3 Zfp423 Zic2

Set: MP:0008535 enlarged lateral ventricles
